SLC9A3-AS1
Homo sapiens, Enrichr library lncHUB lncRNA Co-Expression

Set type: genes whose expression correlates most with the named gene across public RNA-seq samples
Resource: https://amp.pharm.mssm.edu/lnchub/

Genes (100):
- ACAD11 (acyl-CoA dehydrogenase family member 11)
- ACADVL (acyl-CoA dehydrogenase very long chain)
- ADSS1 (adenylosuccinate synthase 1)
- ALPK2 (alpha kinase 2)
- AMN (amnion associated transmembrane protein)
- ANGPTL4 (angiopoietin like 4)
- ANKZF1 (ankyrin repeat and zinc finger peptidyl tRNA hydrolase 1)
- APBB3 (amyloid beta precursor protein binding family B member 3)
- ASPA (aspartoacylase)
- BIVM (basic, immunoglobulin-like variable motif containing)
- CCDC198 (coiled-coil domain containing 198)
- CCNL2 (cyclin L2)
- CDK10 (cyclin dependent kinase 10)
- CDK18 (cyclin dependent kinase 18)
- CENATAC (centrosomal AT-AC splicing factor)
- CENPT (centromere protein T)
- CES3 (carboxylesterase 3)
- CLEC18A (C-type lectin domain family 18 member A)
- CLEC18B (C-type lectin domain family 18 member B)
- CLEC18C (C-type lectin domain family 18 member C)
- CLK4 (CDC like kinase 4)
- CNDP2 (carnosine dipeptidase 2)
- COL27A1 (collagen type XXVII alpha 1 chain)
- COXFA4L2 (cytochrome c oxidase hypoxia associated subunit FA4L2)
- D2HGDH (D-2-hydroxyglutarate dehydrogenase)
- DOC2A (double C2 domain alpha)
- EGLN3 (egl-9 family hypoxia inducible factor 3)
- ENOSF1 (enolase superfamily member 1)
- EPS8L2 (EPS8 signaling adaptor L2)
- EXOC3 (exocyst complex component 3)
- FAM149A (family with sequence similarity 149 member A)
- FAM156A (family with sequence similarity 156 member A)
- FAM156B (family with sequence similarity 156 member B)
- FAM193B (family with sequence similarity 193 member B)
- FBXO16 (F-box protein 16)
- FBXO17 (F-box protein 17)
- FXYD2 (FXYD domain containing ion transport regulator 2)
- FXYD6-FXYD2 (FXYD6-FXYD2 readthrough)
- GAL3ST1 (galactose-3-O-sulfotransferase 1)
- GALNT14 (polypeptide N-acetylgalactosaminyltransferase 14)
- GBA2 (glucosylceramidase beta 2)
- GIGYF1 (GRB10 interacting GYF protein 1)
- GNRH1 (gonadotropin releasing hormone 1)
- HNF1B (HNF1 homeobox B)
- HSF4 (heat shock transcription factor 4)
- INO80E (INO80 complex subunit E)
- IVNS1ABP (influenza virus NS1A binding protein)
- KBTBD11 (kelch repeat and BTB domain containing 11)
- KCP (kielin cysteine rich BMP regulator)
- KIF12 (kinesin family member 12)
- KRABD3 (KRAB domain containing 3)
- KSR1 (kinase suppressor of ras 1)
- LMNTD2 (lamin tail domain containing 2)
- LPIN3 (lipin 3)
- MAN2C1 (mannosidase alpha class 2C member 1)
- MATCAP1 (microtubule associated tyrosine carboxypeptidase 1)
- MSH5-SAPCD1 (MSH5-SAPCD1 readthrough (NMD candidate))
- MTMR11 (myotubularin related protein 11)
- MYO15B (myosin XVB)
- NHERF4 (NHERF family PDZ scaffold protein 4)
- NOL3 (nucleolar protein 3)
- NPHP3-ACAD11 (NPHP3-ACAD11 readthrough (NMD candidate))
- PAX2 (paired box 2)
- PFKP (phosphofructokinase, platelet)
- PGGHG (protein-glucosylgalactosylhydroxylysine glucosidase)
- PILRB (paired immunoglobin like type 2 receptor beta)
- PKHD1 (PKHD1 ciliary IPT domain containing fibrocystin/polyductin)
- PLEKHA1 (pleckstrin homology domain containing A1)
- PNCK (pregnancy up-regulated nonubiquitous CaM kinase)
- POU3F3 (POU class 3 homeobox 3)
- PPFIA4 (PPFI scaffold protein A4)
- RAB11FIP3 (RAB11 family interacting protein 3)
- RDH13 (retinol dehydrogenase 13)
- SAPCD1 (suppressor APC domain containing 1)
- SEMA5B (semaphorin 5B)
- SH3BP2 (SH3 domain binding protein 2)
- SLC17A4 (solute carrier family 17 member 4)
- SLC22A11 (solute carrier family 22 member 11)
- SLC22A5 (solute carrier family 22 member 5)
- SLC28A1 (solute carrier family 28 member 1)
- SLC6A13 (solute carrier family 6 member 13)
- SLC6A3 (solute carrier family 6 member 3)
- SLC6A8 (solute carrier family 6 member 8)
- SLC9A3 (solute carrier family 9 member A3)
- SPG7 (SPG7 matrix AAA peptidase subunit, paraplegin)
- SPMIP1 (sperm microtubule inner protein 1)
- SPPL2B (signal peptide peptidase like 2B)
- TAF1C (TATA-box binding protein associated factor, RNA polymerase I subunit C)
- TAFAZZIN (tafazzin, phospholipid-lysophospholipid transacylase)
- TMEM176A (transmembrane protein 176A)
- TNFRSF14 (TNF receptor superfamily member 14)
- TRIM52 (tripartite motif containing 52)
- TTLL3 (tubulin tyrosine ligase like 3)
- URGCP (upregulator of cell proliferation)
- USH1C (USH1 protein network component harmonin)
- WDR91 (WD repeat domain 91)
- ZNF276 (zinc finger protein 276)
- ZNF337 (zinc finger protein 337)
- ZNF395 (zinc finger protein 395)
- ZNF83 (zinc finger protein 83)
